Organism: Homo sapiens
Source: MSigDB 2026.2.Hs, GO biological process

Members (30):
ANXA1 ARG2 ASCL2 CBFB CD274 CD69 FOXP3 HMGB1 IL2 JAK3 LGALS1 LGALS9 LGALS9B LGALS9C LOXL3 RC3H1 RC3H2 RUNX1 RUNX3 SMAD7 SOCS5 STAT5A TARM1 TBX21 TNFSF18
TNFSF4 TWSG1 VSIR XCL1 ZC3H12A

Gene set: GOBP_NEGATIVE_REGULATION_OF_CD4_POSITIVE_ALPHA_BETA_T_CELL_ACTIVATION
negative regulation of CD4-positive, alpha-beta T cell activation
Exact source: GO:2000515
